Organism: Homo sapiens
Source: miEAA, GO Annotations indirect mature

microRNAs (135):
- hsa-miR-6793-5p
- hsa-miR-148a-3p
- hsa-miR-3163
- hsa-miR-660-3p
- hsa-miR-140-5p
- hsa-miR-520h
- hsa-miR-424-5p
- hsa-miR-423-3p
- hsa-miR-101-5p
- hsa-miR-3941
- hsa-miR-106b-5p
- hsa-miR-568
- hsa-miR-296-5p
- hsa-miR-374b-3p
- hsa-miR-330-3p
- hsa-miR-1-3p
- hsa-miR-126-3p
- hsa-miR-8485
- hsa-miR-5682
- hsa-miR-145-5p
- hsa-miR-5694
- hsa-miR-338-5p
- hsa-miR-21-5p
- hsa-miR-4719
- hsa-miR-4497
- hsa-miR-6875-5p
- hsa-miR-4789-5p
- hsa-miR-6766-5p
- hsa-miR-205-3p
- hsa-miR-106a-5p
- hsa-miR-126-5p
- hsa-miR-410-3p
- hsa-miR-93-5p
- hsa-miR-335-5p
- hsa-miR-186-5p
- hsa-miR-5193
- hsa-miR-26a-5p
- hsa-miR-181a-5p
- hsa-miR-670-5p
- hsa-miR-5692b
- hsa-miR-214-3p
- hsa-miR-361-5p
- hsa-miR-20b-5p
- hsa-miR-6870-3p
- hsa-miR-107
- hsa-miR-6759-5p
- hsa-miR-152-3p
- hsa-miR-6769b-5p
- hsa-miR-134-5p
- hsa-miR-320a-3p
- hsa-miR-6756-5p
- hsa-miR-6871-3p
- hsa-miR-125a-5p
- hsa-miR-576-5p
- hsa-miR-199a-3p
- hsa-miR-185-5p
- hsa-miR-23a-3p
- hsa-miR-147a
- hsa-miR-16-5p
- hsa-miR-718
- hsa-miR-503-5p
- hsa-miR-29a-3p
- hsa-miR-200b-3p
- hsa-miR-429
- hsa-miR-15a-5p
- hsa-miR-150-5p
- hsa-miR-374a-5p
- hsa-miR-141-5p
- hsa-miR-203a-3p
- hsa-miR-369-3p
- hsa-miR-504-5p
- hsa-miR-373-3p
- hsa-miR-329-3p
- hsa-miR-302d-3p
- hsa-miR-15b-5p
- hsa-miR-4263
- hsa-miR-133a-3p
- hsa-miR-124-3p
- hsa-miR-205-5p
- hsa-miR-5692c
- hsa-miR-4524b-5p
- hsa-miR-20a-5p
- hsa-miR-34b-3p
- hsa-miR-451b
- hsa-miR-942-3p
- hsa-miR-495-3p
- hsa-miR-29b-3p
- hsa-miR-125a-3p
- hsa-miR-7-2-3p
- hsa-miR-9-5p
- hsa-miR-363-5p
- hsa-miR-16-1-3p
- hsa-miR-200c-3p
- hsa-miR-497-5p
- hsa-miR-1293
- hsa-miR-5688
- hsa-miR-383-5p
- hsa-miR-6769a-5p
- hsa-miR-29c-3p
- hsa-miR-1277-5p
- hsa-miR-1-5p
- hsa-miR-378a-3p
- hsa-miR-218-5p
- hsa-miR-297
- hsa-miR-598-5p
- hsa-miR-7-1-3p
- hsa-miR-6748-5p
- hsa-miR-3924
- hsa-miR-3662
- hsa-miR-6838-5p
- hsa-miR-299-3p
- hsa-miR-199a-5p
- hsa-miR-206
- hsa-miR-101-3p
- hsa-miR-4735-5p
- hsa-miR-95-5p
- hsa-miR-567
- hsa-miR-374b-5p
- hsa-miR-338-3p
- hsa-miR-4524a-5p
- hsa-miR-5692a
- hsa-miR-6745
- hsa-miR-3126-5p
- hsa-miR-520g-3p
- hsa-miR-646
- hsa-miR-4483
- hsa-miR-17-5p
- hsa-miR-1252-3p
- hsa-miR-6873-5p
- hsa-miR-372-3p
- hsa-miR-3646
- hsa-miR-195-5p
- hsa-miR-362-3p
- hsa-miR-34a-5p
- hsa-miR-603

microRNA set: regulation of retinal ganglion cell axon guidance (GO:0090259)
